Erlotinib
Homo sapiens, Harmonizome dataset HMDB Metabolites of Enzymes

Link: http://www.hmdb.ca/metabolites/HMDB14671
Set type: metabolite
Association: protein-metabolite associations by manual literature curation
Measurement: association by literature curation

Genes (11):
ABCB1, ABCG2, CYP1A1, CYP1A2, CYP1B1, CYP2C8, CYP2D6, CYP3A4, CYP3A5, EGFR, NR1I2
